# autosomal dominant intellectual developmental disorder 76

Organism: Xenopus tropicalis
Source: Alliance of Genome Resources disease annotations
Evidence codes: IEA electronic annotation

An autosomal dominant intellectual developmental disorder that is characterized by developmental delay, mildly to severely impaired intellectual development with speech and language deficits, and autism and that has material basis in heterozygous mutation in the MARK2 gene on chromosome 11q13.

Associated genes (1):
- mark2 (microtubule affinity regulating kinase 2): implicated via orthology, IEA based on MARK2 (Hsa)

Identifier: DOID:0081468
Synonyms: INTELLECTUAL DEVELOPMENTAL DISORDER, AUTOSOMAL DOMINANT 76; obsolete autosomal dominant intellectual developmental disorder 76
Parent terms: is a autosomal dominant intellectual developmental disorder
